# regulation of centrosome duplication

Organism: Homo sapiens
Source: Harmonizome dataset GO Biological Process Annotations 2015
Set type: biological process

Any process that modulates the frequency, rate or extent of centrosome duplication. Centrosome duplication is the replication of a centrosome, a structure comprised of a pair of centrioles and peri-centriolar material from which a microtubule spindle apparatus is organized. (Gene Ontology, GO_0010824)

Genes (29):
BRCA1, CCNF, CDK5RAP2, CEP131, CEP76, CHMP1A, CHMP1B, CHMP2A, CHMP2B, CHMP4B, CHMP4C, CHMP5, CHORDC1, CPAP, GEN1, NPM1, NUBP1, PDCD6IP, PKHD1, PLK2, PLK4, RAB6C, ROCK2, SPICE1, TMEM67,
TRIM37, VPS4B, XPO1, XRCC3

Link: http://amigo.geneontology.org/amigo/term/GO:0010824
